Gene list: BUB1
Organism: Homo sapiens
Source: Enrichr library BioPlex 2017
Set type: proteins that physically interact with the named protein or belong to its complex
Resource: http://bioplex.hms.harvard.edu/

Genes (14):
- BPTF (bromodomain PHD finger transcription factor)
- BRINP3 (BMP/retinoic acid inducible neural specific 3)
- BUB1B (BUB1 mitotic checkpoint serine/threonine kinase B)
- BUB3 (BUB3 mitotic checkpoint protein)
- CDC16 (cell division cycle 16)
- CDC20 (cell division cycle 20)
- DNA2 (DNA replication helicase/nuclease 2)
- HNRNPCL1 (heterogeneous nuclear ribonucleoprotein C like 1)
- KNL1 (kinetochore scaffold 1)
- MIS12 (MIS12 kinetochore complex component)
- MLF1 (myeloid leukemia factor 1)
- NCAPH2 (non-SMC condensin II complex subunit H2)
- NDC80 (NDC80 kinetochore complex component)
- RAE1 (ribonucleic acid export 1)
